# maintenance of granzyme B location in T cell secretory granule

Organism: Gallus gallus
Source: Gene Ontology annotations
Aspect: biological process
Evidence codes: IEA electronic annotation

A process in which the protease granyme B is maintained in a secretory granule in a T cell and prevented from moving elsewhere.

Genes annotated directly (1):
- A0A8V0ZRY6: involved in, IEA

Identifier: GO:0033382
Synonyms: maintenance of granzyme B localization in T lymphocyte secretory granule; maintenance of granzyme B localization in T-cell secretory granule; maintenance of granzyme B localization in T-lymphocyte secretory granule
Parent terms: is a maintenance of protease location in T cell secretory granule; part of granzyme B localization to T cell secretory granule
